# stress fiber assembly (GO:0043149)

Organism: Rattus norvegicus
Source: miEAA, GO Annotations indirect mature

microRNAs (13):
- rno-miR-429
- rno-miR-107-3p
- rno-miR-215
- rno-miR-192-5p
- rno-miR-29b-3p
- rno-miR-141-3p
- rno-miR-200a-3p
- rno-miR-9a-5p
- rno-miR-124-3p
- rno-miR-200b-3p
- rno-miR-134-5p
- rno-miR-200c-3p
- rno-miR-133a-5p
